# scapuloperoneal spinal muscular atrophy

Organism: Drosophila melanogaster
Source: Alliance of Genome Resources disease annotations
Evidence codes: IEA electronic annotation

A motor neuron disease characterized by progressive scapuloperoneal atrophy and weakness, laryngeal palsy, congenital absence of muscles and in some cases developmental abnormalities of the bones that has material basis in heterozygous mutation in the TRPV4 gene on chromosome 12q24.11.

Associated genes (2):
- iav (inactive): implicated via orthology, IEA based on TRPV4 (Hsa)
- nan (nanchung): implicated via orthology, IEA based on TRPV4 (Hsa)

Identifier: DOID:0111552
Synonyms: neurogenic scapuloperoneal amyotrophy, New England type; scapuloperoneal form of spinal muscular atrophy; scapuloperoneal neuronopathy; spinal muscular atrophy, scapuloperoneal form; SPSMA
Parent terms: is a autosomal dominant disease; is a spinal muscular atrophy
